Organism: Danio rerio
Source: Gene Ontology annotations
Aspect: biological process
Evidence codes: IBA biological aspect of ancestor

Genes annotated directly (2):
- sema3ab (sema domain, immunoglobulin domain (Ig), short basic domain, secreted, (semaphorin) 3Ab): involved in, IBA
- sema3aa (sema domain, immunoglobulin domain (Ig), short basic domain, secreted, (semaphorin) 3Aa): involved in, IBA

GO term: neural crest cell migration involved in autonomic nervous system development
Any neural crest cell migration that is involved in autonomic nervous system development.
Identifier: GO:1901166
Parent terms: is a neural crest cell migration; part of autonomic nervous system development
